Organism: Sus scrofa
Source: Gene Ontology annotations
Aspect: biological process
Evidence codes: IEA electronic annotation

Genes annotated directly (2):
- ATF2 (activating transcription factor 2): involved in, IEA
- BNIP3 (BCL2 interacting protein 3): involved in, IEA

GO term: intrinsic apoptotic signaling pathway in response to hypoxia
The series of molecular signals in which an intracellular signal is conveyed to trigger the apoptotic death of a cell. The pathway is induced in response to hypoxia (lowered oxygen tension). Hypoxia, defined as a decline in O2 levels below normoxic levels of 20.8 - 20.95%, results in metabolic adaptation at both the cellular and organismal level. The pathway ends when the execution phase of apoptosis is triggered.
Identifier: GO:1990144
Parent terms: is a intrinsic apoptotic signaling pathway; part of cellular response to hypoxia
